NR1I2 (human)
Homo sapiens, Enrichr library TRANSFAC and JASPAR PWMs

Set type: genes with a predicted binding motif of a transcription factor near the promoter
Resource: http://jaspar.genereg.net/html/DOWNLOAD/

Genes (1385):
MARCHF10, SEPTIN12, A4GNT, ABCA5, ABCB10, ABHD14A, ABHD16A, ABHD17B, ABO, ABR, ABRAXAS2, ACACA, ACACB, ACBD4, ACIN1, ACOT6, ACOT7, ACP5, ACSL3, ADA2, ADAMTS8, ADAMTSL5, ADAT1, ADAT3, ADCK1,
ADGRE3, ADHFE1, AFAP1, AHSP, AIMP2, AK1, AKAP3, AKR1A1, ALOX15, ALYREF, AMT, AMZ2, ANAPC5, ANGPTL4, ANKDD1A, ANKRD34B, ANKRD35, ANO10, ANPEP, ANXA6, AP1G1, AP1M2, AP3D1, APAF1, API5,
APLP1, APOBEC1, APOBEC3D, APOC2, APOL2, APOL6, ARHGAP27, ARHGAP8, ARHGEF1, ARHGEF15, ARL2BP, ARL9, ARMC1, ARMH3, ARPC5L, ARRDC2, ASB11, ASCL3, ASCL4, ASF1B, ASGR1, ASH2L, ASL, ASMT, ASPDH,
ATAD2B, ATIC, ATP2C2, ATP5F1D, ATP5MC1, ATP5MF, ATP5MF-PTCD1, ATP5MGL, ATP5MJ, ATP6V0A2, ATP6V0E1, ATP6V1F, ATP8B3, AUH, AXIN2, B3GALNT2, B3GNT4, B3GNT9, B4GALT7, BABAM1, BAG4, BAIAP2L1, BAK1, BAX, BBC3,
BBOF1, BBS2, BBS5, BBX, BCAR1, BCAS1, BCCIP, BCL2L13, BCO2, BEST4, BICRA, BIRC8, BMERB1, BORCS7, BORCS8-MEF2B, BRDT, BRI3, BRK1, BTBD6, C11orf24, C16orf54, C17orf75, C19orf33, C1GALT1C1, C1orf54,
C1QA, C20orf173, C22orf15, C2CD5, C2orf68, C5, C5AR2, C5orf52, C6orf132, C7, C8orf76, C9orf43, C9orf50, CA11, CAB39, CABP1, CACNA1H, CACNB1, CACNG7, CAMLG, CANX, CARD14, CASS4, CASTOR3P, CATSPERE,
CBLC, CBX1, CCDC124, CCDC13, CCDC14, CCDC170, CCDC22, CCDC32, CCDC43, CCDC74B, CCDC88A, CCDC9, CCIN, CCL3L3, CCNC, CCNL1, CCT2, CCT6A, CCT8L2, CD14, CD22, CD244, CD320, CD40, CD48,
CDC42EP5, CDIP1, CDK11A, CDK11B, CDK2, CDK2AP1, CDK3, CDT1, CEBPD, CELA3A, CELA3B, CELF5, CELF6, CENPI, CEP131, CEP164, CERS2, CERS5, CFAP298, CFAP36, CFAP74, CFAP96, CFP, CGA, CGAS,
CHP2, CHST5, CIAO2A, CIAO3, CIDEC, CILP, CIPC, CLASP1, CLASRP, CLCC1, CLDN7, CLEC17A, CLEC18A, CLEC18C, CLEC3A, CLP1, CNEP1R1, CNN2, CNNM1, CNOT10, CNOT8, CNR2, CNTNAP1, CNTRL, COL26A1,
COLGALT1, COMMD7, COPA, COPS3, COQ10A, COQ3, COQ6, CORO1A, CORO7, CORO7-PAM16, COX17, COX4I1, COX4I2, COX5A, COX6A1, COX6A2, COX6B1, COX8A, COXFA4L3, CPSF1, CPXM1, CRK, CROCC, CSF3R, CSH1,
CSH2, CSHL1, CSKMT, CSNK1A1, CSNK1E, CST6, CSTPP1, CTNND1, CTSF, CTSW, CYB5R3, CYFIP1, CYP11B2, CYP1B1, CYP2F1, CYSRT1, DAB2IP, DAGLB, DAO, DARS2, DBNDD1, DCAF15, DCAF8, DCP1A, DDIT3,
DDT, DDTL, DDX19B, DDX39A, DDX39B, DELE1, DENND6B, DGCR2, DHDH, DHX34, DHX8, DIO1, DIP2B, DIS3L2, DLGAP1, DLK2, DMBX1, DMWD, DNAAF19, DNAJB1, DNAJB12, DNAJB13, DNAJC10, DNAJC15, DNAJC30,
DNAJC4, DNAJC5, DNM1L, DOHH, DPF1, DPP8, DPPA2, DPRX, DPY19L4, DRICH1, DSN1, DUS3L, DUSP26, DYNC1LI2, ECH1, ECHS1, ECM2, ECSIT, EEF1AKMT1, EFCAB5, EFHB, EFR3B, EGFLAM, EHD2, EIF2AK1,
EIF2AK2, EIF3C, EIF3CL, EIF4E, EIF4G1, EIF4G3, ELL, ELOVL6, ELSPBP1, EMILIN3, ENOSF1, ENTPD1, EPB41, EPB41L1, EPHB4, EPRS1, ERCC3, ERCC6L, ERGIC1, ERICH5, ERN2, ERVFRD-1, ESS2, ETFDH, ETV2,
ETV3L, EVPL, EVPLL, EXD1, EXO5, EXOC3L2, EXOC7, EXOSC10, F2, F7, FAF2, FAIM2, FAM114A1, FAM124B, FAM131C, FAM133B, FAM13A, FAM151B, FAM180A, FAM180B, FAM187B, FAM193A, FAM209A, FAM43A, FAM90A1,
FARSA, FBLIM1, FBLN2, FBXL21P, FBXO27, FBXO46, FBXO47, FBXW10, FBXW10B, FBXW8, FCER2, FERMT3, FGD1, FGR, FLAD1, FLNB, FLT3LG, FLYWCH2, FNDC5, FOLR1, FOLR3, FOXK2, FOXM1, FOXO4, FOXR1,
FPR2, FRAT1, FRAT2, FSD1, FUCA1, FUOM, FUT2, FUT5, FXR2, FYB2, FYTTD1, FZD9, FZR1, G6PD, GABARAPL1, GADD45GIP1, GAK, GALK1, GALR2, GAREM1, GARIN1A, GARIN5B, GARRE1, GAS2, GATAD2A,
GATAD2B, GBA1, GBP3, GCDH, GCNA, GCNT2, GDF15, GDF5, GFUS, GGT6, GH1, GHDC, GIMAP8, GINM1, GIP, GIPC2, GIPC3, GK5, GLE1, GLI2, GLO1, GLOD4, GLT6D1, GLT8D1, GLT8D2,
GLTPD2, GLUD1, GMFG, GMPR, GMPS, GNA15, GNAI2, GNB2, GNB4, GNE, GNLY, GOLGA8A, GOLGA8B, GOT1L1, GP6, GPATCH1, GPATCH2L, GPBP1, GPKOW, GPR160, GPR84, GPRASP3, GPRIN3, GPX4, GRB2,
GRHPR, GRSF1, GSG1, GSTK1, GTF2IRD1, GTF3C1, GTPBP4, GUCA1B, GUCY2D, H1-8, H2AC16, H2AC8, H2AZ2, H2BC12, H2BC8, H3-5, HACE1, HAP1, HASPIN, HAUS1, HCRT, HDHD3, HDHD5, HEATR4, HEPHL1,
HERC2, HERC3, HERC6, HEXB, HGH1, HIPK1, HIPK4, HLTF, HMBS, HMG20B, HMGCL, HMOX2, HNF4A, HNRNPM, HNRNPUL1, HPD, HSD17B14, HSP90AA1, HSPB6, HTR1F, HTR3E, HUS1, HVCN1, ICAM2, ICMT,
IDE, IDH1, IDI1, IDI2, IDO1, IFT38, IFT52, IGFBP7, IKBKG, IL12RB1, IL1RN, IL27, IL27RA, IL2RA, IL32, IL34, IL3RA, IL40, IL4I1, ILF2, ILF3, IMMT, ING5, INPP5K, INSL3,
INTS2, INTS5, IQCE, IQCK, IST1, ITSN2, IZUMO4, JUP, KANK3, KAT8, KATNB1, KBTBD11, KCNH4, KCNJ14, KCNK5, KCTD10, KDM4C, KDM7A, KGD4, KIF1C, KIF20A, KIF21A, KIF22, KIF5C, KISS1R,
KITLG, KLC2, KLC3, KLF1, KLHDC2, KLK14, KPTN, KRT18, KRT19, KRT25, KRT37, KRTAP5-3, KTI12, KTN1, LAGE3, LAMA1, LAP3, LAPTM4A, LAPTM4B, LARGE2, LAS1L, LAX1, LCK, LDHAL6A, LDHC,
LDHD, LDLRAD4, LGALS4, LGALS7B, LGALS8, LIAT1, LIG4, LILRA4, LIMK1, LIMS1, LIN7B, LINGO3, LMBR1, LMLN, LOC100129636, LOC100287482, LOC100506144, LOC644538, LOC728392, LPO, LRAT, LRCH3, LRIG1, LRP10, LRRC2,
LRRC43, LSM2, LSM5, LSMEM1, LSP1, LTB, LUC7L3, LY96, LYG1, LYSMD1, LZTS1, MAGT1, MAIP1, MAK, MAML1, MAN1B1, MANBA, MAP1LC3C, MAP3K5, MAPK1, MAPK8IP3, MAPRE1, MARK2, MARS1, MAT2B,
MATK, MAVS, MBD3, MBD3L2, MBD6, MC1R, MCAT, MCEMP1, MCF2, MCM5, MCM6, MCM7, MCRIP1, MDC1, MDM4, MED11, MED18, MEN1, METTL16, MFSD12, MGARP, MIEN1, MIIP, MLKL, MLLT1,
MLST8, MMD, MMP19, MMP26, MMS22L, MOGAT3, MOK, MON1A, MPC1, MRGBP, MRO, MRPL17, MRPL27, MRPL33, MRPL52, MRPS10, MRPS12, MRPS14, MRPS22, MS4A5, MSH6, MSLN, MSN, MST1R, MTERF4,
MTFR1, MTNR1A, MTRES1, MUC20, MXI1, MYADM, MYCT1, MYMK, MYOCD, MYPOP, NAA10, NAA60, NAAA, NAGPA, NANOS3, NANS, NAPA, NAPSA, NARS1, NAT16, NAXE, NBL1, NBPF11, NCAN, NCAPH,
NCCRP1, NCMAP, NCOA6, NCOR1, NCR3, NCR3LG1, NDUFA11, NDUFA12, NECAB2, NECAP2, NEK9, NELFCD, NEXN, NFATC2IP, NFE2, NFKB2, NFKBIZ, NHERF1, NHERF4, NHSL3, NICN1, NIF3L1, NIFK, NIPSNAP2, NIT1,
NKAP, NKRF, NLRP12, NLRP14, NLRP3, NLRP4, NLRP7, NLRP8, NMRAL1, NOL10, NOP2, NOP58, NOS1AP, NOSIP, NOTCH3, NOTO, NPLOC4, NQO1, NR1D1, NR1H3, NR5A1, NR5A2, NRBP1, NRL, NRROS,
NSF, NSMCE4A, NSUN5, NTHL1, NTMT1, NUDT13, NUPR1, NUS1, NVL, NWD1, NXF3, NXNL1, OASL, OAZ1, OCLM, ODAD2, ODF2, OGDH, OIP5, OPA3, OPN1MW, OPN1MW2, OR9Q1, ORMDL1, OS9,
OSBPL6, OSBPL9, OTOR, P2RX5, P2RY8, PABPC3, PABPC4, PABPN1L, PAF1, PALLD, PAPOLG, PARL, PARP12, PARVB, PCED1B, PCMTD1, PCYT1A, PDCL2, PDCL3, PDF, PDHB, PDK4, PELP1, PEX16, PFAS,
PGAM1, PGAM5, PGAP2, PGLYRP1, PGS1, PHB2, PHKA1, PHKG1, PHLPP2, PIAS4, PIGU, PIK3R4, PIK3R5, PIP, PIP5K1C, PITPNA, PKIG, PKN1, PLA2G10, PLA2G1B, PLA2G6, PLBD2, PLCG2, PLCXD1, PLD2,
PLEKHG4, PLIN3, PLK4, PLRG1, PLSCR3, PLVAP, PLXNA3, PMS2, PNKD, PODNL1, POLB, POLDIP3, POLR2D, POLR3A, POLR3B, POMGNT1, POMZP3, PPFIA1, PPIE, PPIL2, PPM1M, PPP1CA, PPP1R14A, PPP2R1A, PPP2R3B,
PPP2R5A, PPP6R3, PRAMEF20, PRC1, PRDX1, PRDX3, PRKAR2B, PRM1, PRMT3, PRMT9, PRODH2, PROK1, PRPF3, PRPH2, PRPSAP2, PRR23B, PRR5, PRR5L, PRRC2A, PRRX2, PRSS57, PSMB11, PSMB5, PSMD1, PSMD8,
PSMD9, PSMF1, PTH2, PTPMT1, PTPN20, PTPRA, PXMP2, PXN, PYCR1, QNG1, QPCTL, QPRT, R3HDM4, RAB17, RAB21, RAB39A, RAB3D, RAB42, RAB5C, RAB5IF, RABGEF1, RAC1, RAD51, RAD54B, RAD9A,
RAF1, RANBP2, RANGAP1, RASA4, RASSF1, RBBP4, RBCK1, RBFA, RBL2, RBM14, RBM14-RBM4, RBM27, RBM4, RBM42, RBMS2, RBP1, RBX1, RCVRN, REC8, RERE, RERG, RETN, RFC5, RFX2, RGPD2,
RGPD3, RGPD4, RGS11, RHBG, RHOV, RIMBP3, RIPOR3, RIPPLY3, RLF, RLIM, RMDN2, RNASEH1, RNF11, RNF114, RNF126, RNF13, RNF166, RNF168, RNF216, RNF8, RNFT1, RNH1, RPA2, RPAP1, RPL10A,
RPL18A, RPL19, RPL24, RPL3, RPL35, RPL7L1, RPL8, RPP38, RPP38-DT, RPS10, RPS10-NUDT3, RPS11, RPS15, RPS24, RPS26, RPS27, RPS3, RPS6KB2, RPS9, RRP12, RRP7A, RS1, RSAD1, RSPO4, RTEL1,
RUSF1, RWDD2A, RYR1, S100Z, SAC3D1, SACK1A, SAR1A, SASS6, SAT2, SAXO5, SCAMP4, SCEL, SCGB2A1, SCIMP, SDHC, SDS, SEC13, SEC14L2, SEC14L4, SELENBP1, SELENOW, SEMA4A, SEMA6B, SERF2, SERINC5,
SERPINF1, SERPING1, SETDB1, SF1, SF3A3, SFI1, SFPQ, SGSM3, SH2B1, SH2B2, SH2D3C, SH3KBP1, SHBG, SHMT2, SIGLEC10, SIGLEC11, SIKE1, SIMC1, SINHCAF, SIPA1, SKA3, SKIL, SLC11A2, SLC13A5, SLC19A2,
SLC1A1, SLC1A5, SLC22A12, SLC23A2, SLC25A15, SLC25A19, SLC25A20, SLC25A41, SLC25A6, SLC28A3, SLC29A2, SLC2A5, SLC30A2, SLC30A5, SLC30A6, SLC35C1, SLC35E3, SLC38A7, SLC3A1, SLC48A1, SLC52A1, SLC71A2, SLC7A13, SLC9A7, SLPI,
SLX4, SLX9, SMAGP, SMARCA4, SMARCAL1, SMC3, SMC5, SMG9, SMIM14, SMIM29, SMN1, SMN2, SMYD5, SNF8, SNORC, SNRNP200, SNRNP70, SNTB2, SNU13, SNX1, SNX15, SNX22, SNX29, SNX6, SOCS2,
SORBS2, SOX30, SPAG5, SPATA13, SPATA20, SPATA21, SPATA24, SPCS2, SPDYE1, SPDYE2, SPDYE2B, SPDYE5, SPDYE6, SPEM2, SPEN, SPINDOC, SPIRE2, SPMIP10, SPMIP6, SPN, SPON2, SPOUT1, SPRED2, SPRING1, SPRYD4,
SPRYD7, SPTBN2, SPTLC1, SRARP, SRGAP1, SRRM5, SRSF1, SRSF3, SRSF7, SRSF9, SSC4D, ST6GALNAC6, STAC3, STAU1, STIL, STING1, STK16, STK3, STON1-GTF2A1L, STRADA, SUPT5H, SURF6, SUSD1, SYCE2, SYCN,
SYCP1, SYCP2L, SYNGR2, SYNJ2, SYNJ2BP, SYNJ2BP-COX16, TAB1, TACSTD2, TAF1C, TAF5, TAOK1, TARDBP, TARS2, TASL, TAX1BP3, TBC1D10C, TBC1D12, TBC1D7, TBCCD1, TBL2, TCHP, TCP11L1, TECR, TEDC2, TEF,
TEFM, TERF1, TESMIN, TEX44, TFPT, TGDS, TGFB1I1, THAP1, THEMIS2, THRAP3, THUMPD3, TIAM2, TIMM29, TIPE1, TIPE2, TJAP1, TLCD1, TLE2, TM4SF5, TMC1, TMC7, TMCO2, TMED2, TMEM102, TMEM107,
TMEM131, TMEM134, TMEM135, TMEM144, TMEM184A, TMEM201, TMEM216, TMEM220, TMEM221, TMEM231, TMEM234, TMEM39B, TMEM44, TMEM8B, TMIGD2, TNFAIP8L2-SCNM1, TNFRSF10A, TNFRSF13C, TNFRSF17, TNFSF14, TNPO2, TOM1, TOMM20L, TOMM22, TOP6BL,
TOR1A, TPCN1, TPD52, TPPP2, TPTE2, TRAF3IP3, TRAFD1, TRANK1, TRAPPC9, TRARG1, TRIM47, TRIM5, TRIM63, TRIM72, TRIML1, TRIT1, TRMT2B, TROAP, TRPV1, TRPV2, TSC2, TSGA10IP, TSLIG3C, TSPAN15, TSPO,
TSR2, TSR3, TTC14, TTLL1, TTLL4, TTYH2, TTYH3, TUBA1C, TUBA3D, TUBA3E, TUT7, TXLNG, TYK2, TYMS, UBA52, UBE2D4, UBE2V1, UBXN11, UBXN2A, UBXN6, UFC1, UGDH, UNKL, UPF3A, UPF3B,
UPK2, UPK3B, UPK3BL1, UQCR11, UQCRB, UQCRHL, USE1, USHBP1, USP2, USP28, USP29, USP36, USP39, USP48, USP6NL, UTP25, UTP3, UTS2, VAT1, VAV1, VDAC3, VGLL4, VKORC1, VKORC1L1, VMO1,
VPREB3, VPS25, VPS26A, VPS33B, VPS4A, VPS4B, VPS72, VSIG10, VWCE, WAS, WASF2, WDR45, WDR47, WDR70, WDR76, WIF1, WIPI2, WTAP, XG, XIRP1, XKR5, XKR8, XPO4, YAF2, YEATS2,
YIF1B, YJU2, YY1AP1, ZAN, ZBED2, ZBTB3, ZBTB40, ZBTB46, ZC3H14, ZC3H4, ZC3HC1, ZCCHC7, ZDHHC7, ZER1, ZFAND1, ZFHX2, ZFP14, ZFP90, ZIM3, ZMYND10, ZNF12, ZNF157, ZNF160, ZNF18, ZNF180,
ZNF182, ZNF205, ZNF207, ZNF239, ZNF257, ZNF273, ZNF282, ZNF3, ZNF320, ZNF324, ZNF329, ZNF333, ZNF335, ZNF347, ZNF385A, ZNF414, ZNF480, ZNF492, ZNF493, ZNF501, ZNF514, ZNF529, ZNF547, ZNF551, ZNF555,
ZNF629, ZNF69, ZNF692, ZNF707, ZNF771, ZNF784, ZNF789, ZNF843, ZNF844, ZSCAN10
